Organism: Xenopus tropicalis
Source: Gene Ontology annotations
Aspect: biological process
Evidence codes: IBA biological aspect of ancestor; IEA electronic annotation

Genes annotated directly (3):
- gfm1: acts upstream of or within, IEA | involved in, IBA
- tsfm: involved in, IBA
- tufm: involved in, IBA

GO term: mitochondrial translational elongation
The successive addition of amino acid residues to a nascent polypeptide chain during protein biosynthesis in a mitochondrion.
Identifier: GO:0070125
Synonyms: mitochondrial translation elongation
Parent terms: is a translational elongation; part of mitochondrial translation
